Organism: Homo sapiens
Source: Rat Genome Database disease ontology annotations
Evidence codes: EXP inferred from experiment; IAGP association of genotype and phenotype

Genes annotated directly (2):
- ABCB6 (ATP binding cassette subfamily B member 6 (LAN blood group)): EXP from CTD; IAGP from ClinVar; IAGP from OMIM; 1 more
- SLC4A1 (solute carrier family 4 member 1 (Diego blood group)): EXP from CTD; IAGP from ClinVar; IAGP from OMIM; 8 more

Disease: Pseudohyperkalemia, Familial, 2, due to Red Cell Leak
Identifier: DOID:9008560
Synonyms: CHC; Cryohydrocytosis; CRYOHYDROCYTOSIS, MILD; PSEUDOHYPERKALEMIA CARDIFF; PSEUDOHYPERKALEMIA CHISWICK; PSEUDOHYPERKALEMIA EAST LONDON
Parent terms: is a Hyperkalemia
